Cell type: Vascular cells, Kidney
Species: Homo sapiens
Database: singleCellBase
Subtypes: Fenestrated endothelium; Non-fenestrated vasa recta; Pan-endothelium
Papers: Single-cell transcriptomes from Human kidneys reveal the cellular identity of renal tumors | Generation of Human PSC-Derived Kidney Organoids with Patterned Nephron Segments and a De Novo Vascular Network | Spatiotemporal immune zonation of the Human kidney
Tissue: Kidney

Markers, PMID 30093597 (6):
- KDR (kinase insert domain receptor)
- PECAM1 (platelet and endothelial cell adhesion molecule 1)
- PLVAP (plasmalemma vesicle associated protein)
- PTPRB (protein tyrosine phosphatase receptor type B)
- SLC14A1 (solute carrier family 14 member 1 (Kidd blood group))
- VCAM1 (vascular cell adhesion molecule 1)

Markers, PMID 31303547 (3):
PECAM1, CD34, KDR

Markers, PMID 31604275 (1):
PLVAP

Markers, PMID 31604275 (1):
SLC14A1

Markers, PMID 31604275 (1):
- PECAM1 (platelet and endothelial cell adhesion molecule 1)
